Organism: Homo sapiens
Source: Harmonizome dataset HPO Gene-Disease Associations
Set type: phenotype
Association: gene-phenotype associations by mapping disease genes to disease phenotypes
Measurement: association by data aggregation

Genes (157):
MYD88, ZC4H2, MTRFR, HMBS, LRP5, EXT1, SNX10, CRLF1, ACTA1, SMARCB1, UBA1, CTNS, SIX5, POMT2, BRIP1, PEX12, SDHAF2, PEX6, C4A, MEGF10, ABCA1, RAD51C, MGME1, COL6A1, TCIRG1,
HLA-DPB1, AMER1, NEB, NOD2, AGRN, COL6A3, FKRP, TNFRSF1A, PEX1, MYH7, SPEG, PTDSS1, TPM3, MTMR2, DNM2, TK2, HLA-B, TTN, PEX19, NF2, GMPPB, SLC52A3, SOST, TNFSF11, DOK7,
ANO5, IL12RB2, SELENON, GJC2, PEX11B, FANCI, SDHB, PEX3, DPM2, CLCF1, SQSTM1, FANCE, MEFV, HOXB1, NRAS, ADA2, TRPV4, POMT1, NOTCH3, SLC25A4, SALL4, MUSK, MTM1, STAT4, CHKB,
CHRNB1, RAPSN, BRAF, GJA1, LARGE1, PEX13, IDH1, NLRP3, DNASE1L3, DMPK, BIN1, LMNA, RYR1, SDHD, PALB2, TUBB3, GFPT1, ASAH1, DES, BMS1, DCTN1, SMCHD1, FANCB, FANCM, SLC12A6,
ESCO2, ACADS, CTLA4, PEX16, BRCA2, POLG2, SH3TC2, FANCF, TNFRSF11A, PRTN3, PEX10, FANCL, SUCLA2, PABPN1, ERCC4, COL6A2, PEX26, EXT2, FANCC, TRIM32, ANKH, SIX1, IL23R, SLC6A8, TPM2,
STAC3, CAPN3, GAN, FANCD2, VCP, SLX4, PEX5, FANCG, SLC52A2, POLG, BAG3, CHRNE, PTPN11, SDHC, IDH2, TAFAZZIN, CHD7, SALL1, PEX14, TGFB1, TLR4, CLCN7, DNA2, PMP22, PTPN22,
LRP4, IL10, SEMA3E, EYA1, PEX2, FANCA, LYST

Gene list: cranial nerve paralysis
Link: http://compbio.charite.de/hpoweb/showterm?id=HP:0006824
